# nonphotosensitive trichothiodystrophy 8

Organism: Homo sapiens
Source: Alliance of Genome Resources disease annotations
Evidence codes: IAGP association of genotype and phenotype

A nonphotosensitive trichothiodystrophy that is characterized by brittle hair and nails and scaly skin, accompanied by failure to thrive, microcephaly, and neuromotor developmental delay that has material basis in compound heterozygous mutation in the AARS1 gene on chromosome 16q22.

Associated genes (1):
- AARS1 (alanyl-tRNA synthetase 1): implicated, IAGP

Identifier: DOID:0061023
Synonyms: TTD8
Parent terms: is a autosomal recessive disease; is a nonphotosensitive trichothiodystrophy
